GO term: aromatic-amino-acid:2-oxoglutarate transaminase activity
Species: Aspergillus nidulans FGSC A4
Database: Gene Ontology annotations
Description: Catalysis of the reaction: an L-alpha aromatic amino acid + 2-oxoglutarate = an aromatic oxo acid + L-glutamate.
Identifier: GO:0008793
Synonyms: aromatic amino acid aminotransferase activity; aromatic amino acid transferase activity; aromatic aminotransferase activity; aromatic-amino-acid:2-oxoglutarate aminotransferase activity
Parent terms: is a amino acid transaminase activity
Aspect: molecular function
Evidence codes: IEA electronic annotation

Genes annotated directly (2):
- ANIA_05041 (aminotransferase-like domain-containing protein): enables, IEA
- ANIA_06338 (aminotransferase-like domain-containing protein): enables, IEA
